Organism: Rattus norvegicus
Source: Reactome, Enrichment Map gene sets
Note: members projected from human orthologs

Genes (7):
- Cadm3 (cell adhesion molecule 3)
- Nectin2 (nectin cell adhesion molecule 2)
- Nectin4 (nectin cell adhesion molecule 4)
- Pvr (PVR cell adhesion molecule)
- Nectin1 (nectin cell adhesion molecule 1)
- Nectin3 (nectin cell adhesion molecule 3)
- Cadm1 (cell adhesion molecule 1)

Pathway: Nectin Necl trans heterodimerization
Identifier: 10185517
